EXOC6B-related spondyloepimetaphyseal dysplasia with joint laxity
Homo sapiens, Orphanet rare diseases and associated genes

A rare primary bone dysplasia characterized by multiple joint dislocations, in particular in hips and knees present at birth, but the elbows, wrists, ankles, and patellae can also be affected; severe joint laxity, scoliosis, slender fingers with distal tapering, and growth deficiency developing in the post-natal period resulting in short stature. Gracile metacarpals and metatarsals, delayed bone age with poorly ossified carpal and tarsal bones, metaphyseal and epiphyseal dysplasia, slender ribs, and spondylar dysplasia are radiographical signs. Intelligence is usually normal.

Identifier: ORPHA:642085
Parent terms: is a Spondyloepiphyseal dysplasia and spondyloepimetaphyseal dysplasia; is a Primary bone dysplasia with multiple joint dislocations

Associated genes (1):
- EXOC6B (exocyst complex component 6B): disease-causing germline mutation(s), PMID:36779427
